GO term: oxidoreductase activity, acting on NAD(P)H, oxygen as acceptor
Species: Candida albicans SC5314
Database: Gene Ontology annotations
Description: Catalysis of an oxidation-reduction (redox) reaction in which NADH or NADPH acts as a hydrogen or electron donor and reduces an oxygen molecule.
Identifier: GO:0050664
Parent terms: is a oxidoreductase activity, acting on NAD(P)H
Child terms with annotated genes: superoxide-generating NAD(P)H oxidase activity (1)
Aspect: molecular function
Evidence codes: IBA biological aspect of ancestor

Genes annotated directly: enables, IBA (5):
SOU2, FMA1, CAALFM_C104430CA, SOU1, CAALFM_CR07170WA

Further genes annotated to more specific terms (1):
- CFL11 (Cfl11p)
